Relations of Homo sapiens TRIOBP in MSigDB transcription factor motif sets, through Pathway Commons

TRIOBP has its expression controlled by FOXA1; GATA2; MAZ.